Organism: Xenopus tropicalis
Source: Alliance of Genome Resources disease annotations
Evidence codes: IEA electronic annotation

Associated genes (1):
- krt59 (keratin 59): implicated via orthology, IEA based on KRT81 (Hsa)

Disease: monilethrix 2
A hair disease that is characterized by a 'beaded' appearance of affected hairs on microscopy, caused by elliptical nodes of normal thickness alternating with narrow, dystrophic constrictions and that has material basis in heterozygous mutation in the KRT81 gene on chromosome 12q13.
Identifier: DOID:0061152
Synonyms: KRT81-related disorder; MNLIX2
Parent terms: is a monilethrix
